PD234027
Homo sapiens, Probes & Drugs

Targets (5):
- CYP2C19 (cytochrome P450 family 2 subfamily C member 19): biochemical pActivity 5.95
- CYP2C9 (cytochrome P450 family 2 subfamily C member 9): biochemical pActivity 4.4
- CYP2D6 (cytochrome P450 family 2 subfamily D member 6 (gene/pseudogene)): biochemical pActivity 6.0
- CYP3A4 (cytochrome P450 family 3 subfamily A member 4): biochemical pActivity 5.1
- RORC (RAR related orphan receptor C): biochemical pActivity 4.65
